FAM160A1-DT
Homo sapiens, Enrichr library lncHUB lncRNA Co-Expression

Set type: genes whose expression correlates most with the named gene across public RNA-seq samples
Resource: https://amp.pharm.mssm.edu/lnchub/

Genes (100):
- ATP8B1 (ATPase phospholipid transporting 8B1)
- ATP13A4 (ATPase 13A4)
- ESRP1 (epithelial splicing regulatory protein 1)
- EPCAM (epithelial cell adhesion molecule)
- GPBP1L1 (GC-rich promoter binding protein 1 like 1)
- CCDC186 (coiled-coil domain containing 186)
- MYO5C (myosin VC)
- SPTLC1 (serine palmitoyltransferase long chain base subunit 1)
- BSPRY (B-box and SPRY domain containing)
- PDE5A (phosphodiesterase 5A)
- RAD23B (RAD23 nucleotide excision repair protein B)
- DAPK2 (death associated protein kinase 2)
- INPP5J (inositol polyphosphate-5-phosphatase J)
- NHSL3 (NHS like 3)
- EXOC6 (exocyst complex component 6)
- CDC42BPG (CDC42 binding protein kinase gamma)
- PRR15 (proline rich 15)
- TMEM184C (transmembrane protein 184C)
- ZDHHC5 (zDHHC palmitoyltransferase 5)
- RAB19 (RAB19, member RAS oncogene family)
- KDF1 (keratinocyte differentiation factor 1)
- MARVELD2 (MARVEL domain containing 2)
- TG (thyroglobulin)
- SAMD12 (sterile alpha motif domain containing 12)
- KLHL27 (kelch like family member 27)
- CHMP4C (charged multivesicular body protein 4C)
- TSHR (thyroid stimulating hormone receptor)
- PATJ (PATJ crumbs cell polarity complex component)
- AFF1 (ALF transcription elongation factor 1)
- CDH1 (cadherin 1)
- FHIP1A (FHF complex subunit HOOK interacting protein 1A)
- ARHGEF35 (Rho guanine nucleotide exchange factor 35)
- MARK2 (microtubule affinity regulating kinase 2)
- OCLN (occludin)
- LRBA (LPS responsive beige-like anchor protein)
- TMBIM6 (transmembrane BAX inhibitor motif containing 6)
- FAM120AOS (family with sequence similarity 120 member A opposite strand)
- MAGI3 (membrane associated guanylate kinase, WW and PDZ domain containing 3)
- NPNT (nephronectin)
- MYH14 (myosin heavy chain 14)
- MFSD6 (major facilitator superfamily domain containing 6)
- CDS1 (CDP-diacylglycerol synthase 1)
- SH3BGRL2 (SH3 domain binding glutamate rich protein like 2)
- APLP2 (amyloid beta precursor like protein 2)
- ANKEF1 (ankyrin repeat and EF-hand domain containing 1)
- CLDN7 (claudin 7)
- KIAA1671 (KIAA1671)
- ITPR3 (inositol 1,4,5-trisphosphate receptor type 3)
- MPP7 (MAGUK p55 scaffold protein 7)
- AFDN (afadin, adherens junction formation factor)
- B3GALT9 (beta-1,3-galactosyltransferase 9)
- SPRING1 (SREBF pathway regulator in golgi 1)
- TMC4 (transmembrane channel like 4)
- FSCN2 (fascin actin-bundling protein 2, retinal)
- ZNF148 (zinc finger protein 148)
- ARFGEF2 (ARF guanine nucleotide exchange factor 2)
- DOCK9 (dedicator of cytokinesis 9)
- RBM47 (RNA binding motif protein 47)
- MUC15 (mucin 15, cell surface associated)
- CMTM4 (CKLF like MARVEL transmembrane domain containing 4)
- SUDS3 (SIN3A corepressor complex component SDS3)
- FBXO34 (F-box protein 34)
- DUOX1 (dual oxidase 1)
- GRHL2 (grainyhead like transcription factor 2)
- C1orf210 (chromosome 1 open reading frame 210)
- RSPH3 (radial spoke head 3)
- CNKSR1 (connector enhancer of kinase suppressor of Ras 1)
- CDC50B (cell division cycle 50 P4-ATPase accessory subunit B)
- LPCAT2 (lysophosphatidylcholine acyltransferase 2)
- ARFIP1 (ARF interacting protein 1)
- PRRG2 (proline rich and Gla domain 2)
- TRIP11 (thyroid hormone receptor interactor 11)
- CNNM4 (cyclin and CBS domain divalent metal cation transport mediator 4)
- C2orf15 (chromosome 2 open reading frame 15)
- C10orf95 (chromosome 10 open reading frame 95)
- STRBP (spermatid perinuclear RNA binding protein)
- FAM120A (family with sequence similarity 120 member A)
- AP1M2 (adaptor related protein complex 1 subunit mu 2)
- MYO5B (myosin VB)
- PDCD6IP (programmed cell death 6 interacting protein)
- CERS6 (ceramide synthase 6)
- PPP1R13B (protein phosphatase 1 regulatory subunit 13B)
- HOOK1 (hook microtubule tethering protein 1)
- HIRA (histone cell cycle regulator)
- PDIK1L (PDLIM1 interacting kinase 1 like)
- MAPK13 (mitogen-activated protein kinase 13)
- SPINT1 (serine peptidase inhibitor, Kunitz type 1)
- SLC35A3 (solute carrier family 35 member A3)
- SLC17A5 (solute carrier family 17 member 5)
- KIAA1217 (KIAA1217)
- EPB41L4B (erythrocyte membrane protein band 4.1 like 4B)
- PLXNB2 (plexin B2)
- PTPRF (protein tyrosine phosphatase receptor type F)
- IFT54 (intraflagellar transport 54)
- CTNND1 (catenin delta 1)
- ILDR1 (immunoglobulin like domain containing receptor 1)
- ARHGEF5 (Rho guanine nucleotide exchange factor 5)
- FOXE1 (forkhead box E1)
- RASEF (RAS and EF-hand domain containing)
- OVOL2 (ovo like zinc finger 2)
